Organism: Homo sapiens
Source: Harmonizome dataset COMPARTMENTS Curated Protein Localization Evidence Scores
Set type: cellular component
Association: protein-cellular component associations by integrating evidence from manual literature curation
Measurement: association by literature curation

Genes (29):
- TPT1 (tumor protein, translationally-controlled 1)
- RAB11B (RAB11B, member RAS oncogene family)
- RAB11A (RAB11A, member RAS oncogene family)
- BACE1 (beta-secretase 1)
- CD63 (CD63 molecule)
- PMEL (premelanosome protein)
- STEAP3 (STEAP3 metalloreductase)
- ECPAS (Ecm29 proteasome adaptor and scaffold)
- RAB27A (RAB27A, member RAS oncogene family)
- RAB27B (RAB27B, member RAS oncogene family)
- NDFIP2 (Nedd4 family interacting protein 2)
- ZP2 (zona pellucida glycoprotein 2)
- CD79A (CD79a molecule)
- TSG101 (tumor susceptibility 101)
- LRAT (lecithin retinol acyltransferase)
- CRHBP (corticotropin releasing hormone binding protein)
- ZP3 (zona pellucida glycoprotein 3)
- CD74 (CD74 molecule)
- SLC2A4 (solute carrier family 2 member 4)
- CST3 (cystatin C)
- SORL1 (sortilin related receptor 1)
- ACP3 (acid phosphatase 3)
- SLC40A1 (solute carrier family 40 member 1)
- LAMP1 (lysosome associated membrane protein 1)
- HLA-DMA (major histocompatibility complex, class II, DM alpha)
- GJA1 (gap junction protein alpha 1)
- CRHR1 (corticotropin releasing hormone receptor 1)
- SFTPC (surfactant protein C)
- HLA-DQB2 (major histocompatibility complex, class II, DQ beta 2)

Set: multivesicular body
A type of late endosome in which regions of the limiting endosomal membrane invaginate to form internal vesicles; membrane proteins that enter the internal vesicles are sequestered from the cytoplasm. (Gene Ontology, GO_0005771)
